Organism: Homo sapiens
Source: Probes & Drugs

Targets (4):
- CACNA1B (calcium voltage-gated channel subunit alpha1 B): cellular pActivity 4.85
- CCNA1 (cyclin A1): biochemical pActivity 5.48
- CCNA2 (cyclin A2): biochemical pActivity 5.48
- CDK2 (cyclin dependent kinase 2): biochemical pActivity 5.48

Compound: Ca2+ channel agonist 1
